Organism: Homo sapiens
Source: Harmonizome dataset GO Biological Process Annotations 2015
Set type: biological process

Genes (160):
ABHD3, ACADL, ACADM, ACER1, ACER2, ACER3, ACHE, AGMAT, AGTR2, AKR1B1, AKR1B10, AKR1C1, AKR1C2, AKR1C3, AKR1C4, AKR7A2, ALDH7A1, ALDH9A1, AMD1, APOA1, APOA2, APOA5, ATP2B2, ATP7A, BBOX1,
BCHE, BTBD9, CBR4, CDS1, CEPT1, CETP, CHAT, CHDH, CHKA, CHKB, CHPT1, CLN3, COLQ, COMT, CPT1A, CPT1C, CRAT, CROT, DAO, DBH, DBI, DDC, DEGS2, DHPS, DMGDH,
DNMT3A, DNMT3B, DRD1, DRD2, DRD3, DRD4, ENPP2, ENPP6, ENPP7, FABP5, GBA1, GCH1, GPAT4, GPLD1, GPR37, GRIN2A, HDC, HPRT1, HTR1A, LCAT, LIPC, LPCAT1, LPCAT2, LPCAT3, LPCAT4,
LPIN1, LPIN2, LPIN3, MAOA, MAOB, MBOAT1, MBOAT2, MECP2, NPR1, NR4A2, ODC1, PAFAH1B1, PAOX, PCYT1A, PCYT1B, PDE1B, PEMT, PHOSPHO1, PLA2G10, PLA2G12A, PLA2G15, PLA2G1B, PLA2G2A, PLA2G2D, PLA2G2E,
PLA2G2F, PLA2G3, PLA2G4A, PLA2G4C, PLA2G4D, PLA2G4E, PLA2G4F, PLA2G5, PLA2G6, PLAAT3, PLB1, PLBD1, PNPLA6, PNPLA8, PON1, POR, PRG3, PRKN, RNF180, RNLS, SAMD8, SAT1, SAT2, SGMS1, SGMS2,
SGPP1, SGPP2, SHMT1, SLC22A4, SLC27A1, SLC44A1, SLC44A2, SLC44A3, SLC44A4, SLC44A5, SLC5A7, SLC6A3, SMOX, SMPD1, SMPD2, SMPD3, SMPD4, SMPDL3A, SMPDL3B, SMS, SNCA, SNCAIP, SNCB, SPHK1, SPHK2,
SPR, SPTLC1, SPTLC2, SRM, TGFB2, TH, TMLHE, TPH1, TPH2, TRH

Gene set: ammonium ion metabolic process
The chemical reactions and pathways involving the ammonium ion. (Gene Ontology, GO_0097164)
Link: http://amigo.geneontology.org/amigo/term/GO:0097164
